ACTN1
Homo sapiens, miEAA, miRTarBase mature

microRNAs (6):
hsa-miR-1-3p, hsa-miR-16-5p, hsa-miR-193b-3p, hsa-miR-218-5p, hsa-miR-615-3p, hsa-miR-93-3p
